Organism: Homo sapiens
Source: Harmonizome dataset GeneRIF Biological Term Annotations
Set type: biological term
Association: gene-biological term associations from literature-supported statements describing functions of genes
Measurement: association by literature curation

Genes (23):
ADIPOQ APP BCL3 CD40 CD40LG CHUK DIABLO EIF2AK2 FBXO3 FKBP5 MAVS SOCS3 TAB2 TNFAIP3 TNFRSF18 TNIP3 TRAF1 TRAF3 TRAF3IP2 TRAF3IP3 TRAF4 TRAF6 TRIM37

Gene set: traf
